Gene set: PMC4450280 F4
Species: Homo sapiens
Database: Enrichr library PFOCR Pathways 2023
Study: PMC4450280
Set type: genes read from a pathway figure of a published paper
Resource: https://pfocr.wikipathways.org/

Genes (10):
- KCNQ1 (potassium voltage-gated channel subfamily Q member 1)
- PSMB5 (proteasome 20S subunit beta 5)
- PSMC2 (proteasome 26S subunit, ATPase 2)
- PSMC3 (proteasome 26S subunit, ATPase 3)
- PSMD1 (proteasome 26S subunit, non-ATPase 1)
- PSMD12 (proteasome 26S subunit, non-ATPase 12)
- PSMD13 (proteasome 26S subunit, non-ATPase 13)
- PSMD3 (proteasome 26S subunit, non-ATPase 3)
- PSMD6 (proteasome 26S subunit, non-ATPase 6)
- PSMD7 (proteasome 26S subunit, non-ATPase 7)
